Organism: Homo sapiens
Source: Harmonizome dataset GO Cellular Component Annotations 2023
Set type: cellular component
Association: gene-cellular component associations from curated gene annotations
Measurement: association by literature curation

Genes (8):
RIMS3, ERC2, BSN, RIMS4, ERC1, RIMS1, RIMS2, PCLO

Gene list: cytoskeleton of presynaptic active zone
The specialized cytoskeletal matrix assembled at the active zones of the presynaptic nerve terminal. The cytoskeletal matrix is a proteinaceous structure involved in organizing synaptic events such as immobilisation or translocation of synaptic vesicles, and assembling active zone components. The cytomatrix protein exclusively assembled at active zones, is thought to form a molecular scaffold that organizes neurotransmitter release sites. (Gene Ontology, GO_0048788)
Link: http://amigo.geneontology.org/amigo/term/GO:0048788
